Organism: Danio rerio
Source: Gene Ontology annotations
Aspect: biological process
Evidence codes: IEA electronic annotation

Genes annotated directly (3):
- ptdss1b: involved in, IEA
- ptdss2: involved in, IEA
- ptdss1a: involved in, IEA

GO term: phosphatidylserine biosynthetic process
The chemical reactions and pathways resulting in the formation of phosphatidylserines, any of a class of glycerophospholipids in which the phosphatidyl group is esterified to the hydroxyl group of L-serine.
Identifier: GO:0006659
Synonyms: phosphatidylserine anabolism; phosphatidylserine biosynthesis; phosphatidylserine formation; phosphatidylserine synthesis
Parent terms: is a phosphatidylserine metabolic process; is a modified amino acid biosynthetic process; is a glycerophospholipid biosynthetic process
